# glutaryl-CoA degradation

Organism: Homo sapiens
Source: HumanCyc, ConsensusPathDB

Genes (4):
- GCDH (glutaryl-CoA dehydrogenase)
- ECHS1 (enoyl-CoA hydratase, short chain 1)
- ACAT2 (acetyl-CoA acetyltransferase 2)
- ACAT1 (acetyl-CoA acetyltransferase 1)
